Organism: Homo sapiens
Source: Harmonizome dataset PFOCR Pathway Figure Associations 2023
Set type: pathway

Genes (7):
CDC25C, BRCA1, C2, ATM, MDM2, CDK2, CDC25A

Set: PMC1235815__F7
Possible ATM pathways contributing to polyomavirus replication (see Discussion) (Pathway Figure Optical Character Recognition, )
Study: PMC1235815
Link: https://pfocr.wikipathways.org/figures/PMC1235815__F7.html
